Phenotype: Constipation (part 2 of 2)
Species: Homo sapiens
Database: Human Phenotype Ontology gene annotations
Description: Infrequent or difficult evacuation of feces.
Identifier: HP:0002019
Synonyms: Costiveness; Dyschezia
Parent terms: is a Abdominal symptom
Child terms with annotated genes: Chronic constipation (142); Obstipation (2)

Genes with this phenotype in their diseases, continued:
- SATB1: KOHLSCHUTTER-TONZ SYNDROME-LIKE (OMIM:619229, 6/25)
- EP300: Rubinstein-Taybi syndrome due to EP300 haploinsufficiency (ORPHA:353284, frequent); Rubinstein-Taybi syndrome due to CREBBP mutations (OMIM:180849)
- FLI1: Jacobsen syndrome (ORPHA:2308, frequent)
- ZIC2: Midline interhemispheric variant of holoprosencephaly (ORPHA:93926, frequent); Lobar holoprosencephaly (ORPHA:93924, frequent); Alobar holoprosencephaly (ORPHA:93925, frequent); 1 more
- LHX4: Hypothyroidism due to deficient transcription factors involved in pituitary development or function (ORPHA:226307, frequent); Combined pituitary hormone deficiencies, genetic forms (ORPHA:95494, occasional)
- YME1L1: optic atrophy 11 (OMIM:617302, 3/4)
- CDK13: congenital heart defects, dysmorphic facial features, and intellectual developmental disorder (OMIM:617360, 1/7)
- PORCN: Focal dermal hypoplasia (ORPHA:2092, frequent)
- MMP23B (matrix metallopeptidase 23B): 1p36 deletion syndrome (ORPHA:1606, frequent)
- MT-TT (mitochondrially encoded tRNA threonine): late-onset Parkinson disease (OMIM:168600)
- P2RY11: Narcolepsy type 1 (ORPHA:2073, frequent)
- CTSH: Narcolepsy type 1 (ORPHA:2073, frequent)
- PRKCZ: 1p36 deletion syndrome (ORPHA:1606, frequent)
- TMEM127: Hereditary pheochromocytoma-paraganglioma (ORPHA:29072, occasional)
- SIX3 (SIX homeobox 3): Midline interhemispheric variant of holoprosencephaly (ORPHA:93926, frequent); Lobar holoprosencephaly (ORPHA:93924, frequent); Alobar holoprosencephaly (ORPHA:93925, frequent); 2 more
- CDKL5: developmental and epileptic encephalopathy, 2 (OMIM:300672, 3/5); CDKL5-deficiency disorder (ORPHA:505652, frequent)
- DEAF1: Intellectual disability-epilepsy-extrapyramidal syndrome (ORPHA:468620, very frequent)
- UBE3A: Angelman syndrome (OMIM:105830); Angelman syndrome due to maternal 15q11q13 deletion (ORPHA:98794, frequent)
- BCL10: MALT lymphoma (ORPHA:52417, frequent)
- NR4A2: late-onset Parkinson disease (OMIM:168600)
- MT-TF: MELAS (ORPHA:550, occasional)
- SEMA3D: Hirschsprung disease (ORPHA:388, very frequent)
- SDHB: Sporadic pheochromocytoma/secreting paraganglioma (ORPHA:276621, occasional); Hereditary pheochromocytoma-paraganglioma (ORPHA:29072, occasional); Gastrointestinal stromal tumor (ORPHA:44890, frequent); 1 more
- LUZP1: 1p36 deletion syndrome (ORPHA:1606, frequent)
- CHCHD2: Parkinson disease 22, autosomal dominant (OMIM:616710, 6/12)
- STIL: Midline interhemispheric variant of holoprosencephaly (ORPHA:93926, frequent); Lobar holoprosencephaly (ORPHA:93924, frequent); Alobar holoprosencephaly (ORPHA:93925, frequent); 1 more
- AFF4: cognitive impairment - coarse facies - heart defects - obesity - pulmonary involvement - short stature - skeletal dysplasia syndrome (OMIM:616368, 1/3); Cognitive impairment-coarse facies-heart defects-obesity-pulmonary involvement-short stature-skeletal dysplasia syndrome (ORPHA:444077, frequent)
- NAB2: Solitary fibrous tumor (ORPHA:2126, very rare)
- SLC25A11: Hereditary pheochromocytoma-paraganglioma (ORPHA:29072, occasional)
- DMPK: Congenital-onset Steinert myotonic dystrophy (ORPHA:589821, occasional)
- TPO: Familial thyroid dyshormonogenesis (ORPHA:95716, frequent)
- CACNA1C: neurodevelopmental disorder with hypotonia, language delay, and skeletal defects with or without seizures (OMIM:620029, 1/1)
- CILK1: Cranioectodermal dysplasia 6 (OMIM:621337, 1/4)
- GLI2: Midline interhemispheric variant of holoprosencephaly (ORPHA:93926, frequent); Lobar holoprosencephaly (ORPHA:93924, frequent); Alobar holoprosencephaly (ORPHA:93925, frequent); 2 more
- AVPR2: Arginine vasopressin resistance (ORPHA:223, frequent); diabetes insipidus, nephrogenic, X-linked (OMIM:304800)
- MAX: Hereditary pheochromocytoma-paraganglioma (ORPHA:29072, occasional)
- HNRNPK: Neurodevelopmental disorder-craniofacial dysmorphism-cardiac defect-skeletal anomalies syndrome due to a point mutation (ORPHA:453504, occasional); Au-Kline syndrome (OMIM:616580); Neurodevelopmental disorder-craniofacial dysmorphism-cardiac defect-skeletal anomalies syndrome due to 9q21.3 microdeletion (ORPHA:352665, occasional)
- BUD23: Williams syndrome (ORPHA:904, frequent)
- SMARCA2: intellectual disability-sparse hair-brachydactyly syndrome (OMIM:601358, 1/3)
- SCNN1A: Liddle syndrome (ORPHA:526, very frequent)
- MAP2K2 (mitogen-activated protein kinase kinase 2): cardiofaciocutaneous syndrome 1 (OMIM:115150)
- ARVCF: 22q11.2 deletion syndrome (ORPHA:567, frequent)
- SNCA: Young-onset Parkinson disease (ORPHA:2828, occasional)
- BAZ1B: Williams syndrome (ORPHA:904, frequent)
- EIF4H: Williams syndrome (ORPHA:904, frequent)
- LAMA3 (laminin subunit alpha 3): Severe generalized junctional epidermolysis bullosa (ORPHA:79404, occasional)
- TXNRD2: Familial glucocorticoid deficiency (ORPHA:361, frequent)
- ADNP: ADNP-related multiple congenital anomalies - intellectual disability - autism spectrum disorder (OMIM:615873, 2/10)
- CACNA1A: Alternating hemiplegia of childhood (ORPHA:2131, frequent)
- GRIN1: neurodevelopmental disorder with or without hyperkinetic movements and seizures, autosomal dominant (OMIM:614254)
- BMPR1A: Familial colorectal cancer Type X (ORPHA:440437, very frequent)
- UCHL1: Young-onset Parkinson disease (ORPHA:2828, occasional)
- SEMA4A: Familial colorectal cancer Type X (ORPHA:440437, very frequent)
- PPM1D: intellectual developmental disorder with gastrointestinal difficulties and high pain threshold (OMIM:617450, 8/13)
- ZMIZ1: neurodevelopmental disorder with dysmorphic facies and distal skeletal anomalies (OMIM:618659)
- FRMD5: neurodevelopmental disorder with eye movement abnormalities and ataxia (OMIM:620094, 1/8)
- PMS1: Lynch syndrome (ORPHA:144, very frequent)
- MED12L: Nizon-Isidor syndrome (OMIM:618872, 3/7)
- TBCD: early-onset progressive diffuse brain atrophy-microcephaly-muscle weakness-optic atrophy syndrome (OMIM:617193, 3/7)
- PCGF2: turnpenny-fry syndrome (OMIM:618371, 3/15)
- SCN9A: primary erythermalgia (OMIM:133020); Paroxysmal extreme pain disorder (ORPHA:46348, frequent)
- SPTBN1: developmental delay, impaired speech, and behavioral abnormalities (OMIM:619475, 1/29)
- TYMP: mitochondrial DNA depletion syndrome 1 (OMIM:603041)
- TAF4: intellectual developmental disorder, autosomal dominant 73 (OMIM:620450, 1/1)
- DSE: Musculocontractural Ehlers-Danlos syndrome (ORPHA:2953, frequent)
- PIGS: glycosylphosphatidylinositol biosynthesis defect 18 (OMIM:618143, 1/4)
- RERE: 1p36 deletion syndrome (ORPHA:1606, frequent)
- TNFSF4: Narcolepsy type 1 (ORPHA:2073, frequent)
- PDGFRA: Gastrointestinal stromal tumor (ORPHA:44890, frequent)
- MT-CO1: MELAS (ORPHA:550, occasional)
- CD96: C syndrome (ORPHA:1308, occasional)
- COMT: 22q11.2 deletion syndrome (ORPHA:567, frequent)
- MC2R: Familial glucocorticoid deficiency (ORPHA:361, frequent)
- MLH1: Lynch syndrome (ORPHA:144, very frequent)
- MPV17: mitochondrial DNA depletion syndrome 6 (hepatocerebral type) (OMIM:256810, 1/1)
- SDHAF2: Hereditary pheochromocytoma-paraganglioma (ORPHA:29072, occasional)
- LMX1B: Nail-patella syndrome (ORPHA:2614, frequent); 9q33.3q34.11 microdeletion syndrome (ORPHA:495818, frequent)
- EPAS1: Sporadic pheochromocytoma/secreting paraganglioma (ORPHA:276621, occasional)
- MSH6 (mutS homolog 6): Lynch syndrome (ORPHA:144, very frequent)
- ATP6V1B1: renal tubular acidosis, distal, 2, with progressive sensorineural hearing loss (OMIM:267300, 1/1)
- NGF: hereditary sensory and autonomic neuropathy type 5 (OMIM:608654, 1/3)
- ALDOB: Hereditary fructose intolerance (ORPHA:469, occasional)
- UNC80: hypotonia, infantile, with psychomotor retardation and characteristic facies 2 (OMIM:616801)
- CACNA1S: Thyrotoxic periodic paralysis (ORPHA:79102, frequent)
- ITPR3: immunodeficiency 133 (OMIM:621254, 1/1)
- TLK2: intellectual developmental disorder, autosomal dominant 57 (OMIM:618050, 1/2)
- ZEB2: Mowat-Wilson syndrome (OMIM:235730, 109/383); Mowat-Wilson syndrome due to a ZEB2 point mutation (ORPHA:261552, occasional); Mowat-Wilson syndrome due to monosomy 2q22 (ORPHA:261537, occasional)
- CLP1: pontocerebellar hypoplasia type 10 (OMIM:615803, 2/2)
- PTCH1: Midline interhemispheric variant of holoprosencephaly (ORPHA:93926, frequent); Lobar holoprosencephaly (ORPHA:93924, frequent); Alobar holoprosencephaly (ORPHA:93925, frequent); 1 more
- SLC1A3: Alternating hemiplegia of childhood (ORPHA:2131, frequent)
- FOXA2: Combined pituitary hormone deficiencies, genetic forms (ORPHA:95494, occasional)
- PODXL: Young-onset Parkinson disease (ORPHA:2828, occasional)
- METTL27: Williams syndrome (ORPHA:904, frequent)
- CHEK2: Familial colorectal cancer Type X (ORPHA:440437, very frequent)
- CAMTA1: Non-progressive cerebellar ataxia with intellectual disability (ORPHA:314647, frequent)
- FBXO11: intellectual developmental disorder with dysmorphic facies and behavioral abnormalities (OMIM:618089, 3/20)
- GDNF: Hirschsprung disease (ORPHA:388, very frequent)
- MT-ND4: MELAS (ORPHA:550, occasional)
- CAVIN1: congenital generalized lipodystrophy type 4 (OMIM:613327, 2/5)
- LRIG2: urofacial syndrome 2 (OMIM:615112, 3/5); Urofacial syndrome (ORPHA:2704, frequent)
- BRAF: cardiofaciocutaneous syndrome 1 (OMIM:115150)
- KIF1B: Hereditary pheochromocytoma-paraganglioma (ORPHA:29072, occasional)
- PLA2G6 (phospholipase A2 group VI): PLA2G6-related neurodegeneration, infantile-onset (ORPHA:35069, occasional)
- CHRM3 (cholinergic receptor muscarinic 3): Prune belly syndrome (ORPHA:2970, frequent)
- KCNAB2: 1p36 deletion syndrome (ORPHA:1606, frequent)
- TSHR: Hypothyroidism due to TSH receptor mutations (ORPHA:90673, occasional); Thyroid hypoplasia (ORPHA:95720, very frequent); Athyreosis (ORPHA:95713, very frequent)
- MT-ND1: MELAS (ORPHA:550, occasional)
- ATP7A: Hirschsprung disease (ORPHA:388, very frequent)
- MAP2K1: cardiofaciocutaneous syndrome 1 (OMIM:115150)
- LAMC2: Severe generalized junctional epidermolysis bullosa (ORPHA:79404, occasional)
- DNAJC30: Williams syndrome (ORPHA:904, frequent)
- MSL2: Karayol-Borroto-Haghshenas neurodevelopmental syndrome (OMIM:620985, 1/1)
- VANGL1: familial caudal dysgenesis (OMIM:600145)
- LRRK2 (leucine rich repeat kinase 2): Young-onset Parkinson disease (ORPHA:2828, occasional)
- SMO: Hirschsprung disease (ORPHA:388, very frequent)
- VPS11: leukodystrophy, hypomyelinating, 12 (OMIM:616683); VPS11-related autosomal recessive hypomyelinating leukodystrophy (ORPHA:466934, frequent)
- LIMK1: Williams syndrome (ORPHA:904, frequent)
- ERBB3: Hirschsprung disease (ORPHA:388, very frequent)
- SLC26A4: Thyroid hypoplasia (ORPHA:95720, very frequent); Athyreosis (ORPHA:95713, very frequent)
- ECE1: Hirschsprung disease (ORPHA:388, very frequent)
- GTF2IRD1: Williams syndrome (ORPHA:904, frequent)
- MT-ND6: MELAS (ORPHA:550, occasional)
- ADH1C: late-onset Parkinson disease (OMIM:168600)
- ZNF365: Narcolepsy type 1 (ORPHA:2073, frequent)
- AQP2: Arginine vasopressin resistance (ORPHA:223, frequent); diabetes insipidus, nephrogenic, autosomal (OMIM:125800)
- STXBP1: 9q33.3q34.11 microdeletion syndrome (ORPHA:495818, frequent)
- SEC24C: 22q11.2 deletion syndrome (ORPHA:567, frequent)
- HLA-DQB1 (major histocompatibility complex, class II, DQ beta 1): Narcolepsy type 1 (ORPHA:2073, frequent)
- RAB3A: Spinocerebellar ataxia 52 (OMIM:621535, 1/1)
- RPS20: Familial colorectal cancer Type X (ORPHA:440437, very frequent)
- HSPG2 (heparan sulfate proteoglycan 2): 1p36 deletion syndrome (ORPHA:1606, frequent)
- PRDM16: 1p36 deletion syndrome (ORPHA:1606, frequent)
- TNFRSF1A: Tumor necrosis factor receptor 1 associated periodic syndrome (ORPHA:32960, frequent)
- MT-TL1: MELAS (ORPHA:550, occasional)
- ALAD: Porphyria due to ALA dehydratase deficiency (ORPHA:100924, occasional)
- NKX2-1: Athyreosis (ORPHA:95713, very frequent)
- POLG: mitochondrial DNA depletion syndrome 4b (OMIM:613662); Autosomal dominant progressive external ophthalmoplegia (ORPHA:254892, occasional); mitochondrial DNA depletion syndrome 1 (OMIM:603041)
- ARNT2: Septo-optic dysplasia spectrum (ORPHA:3157, occasional)
- MLYCD (malonyl-CoA decarboxylase): malonic aciduria (OMIM:248360)
- ATM: Familial colorectal cancer Type X (ORPHA:440437, very frequent)
- FOXE1: Athyreosis (ORPHA:95713, very frequent)
- HESX1: Hypothyroidism due to deficient transcription factors involved in pituitary development or function (ORPHA:226307, frequent); Combined pituitary hormone deficiencies, genetic forms (ORPHA:95494, occasional); Septo-optic dysplasia spectrum (ORPHA:3157, occasional)
- CHST14: Musculocontractural Ehlers-Danlos syndrome (ORPHA:2953, frequent); Ehlers-Danlos syndrome, musculocontractural type 1 (OMIM:601776, 5/6)
- PRKN: Young-onset Parkinson disease (ORPHA:2828, occasional)
- ATRX: X-linked alpha-thalassemia-intellectual disability syndrome (ORPHA:847, occasional); intellectual disability-hypotonic facies syndrome, X-linked, 1 (OMIM:309580); alpha-thalassemia/impaired intellectual development syndrome, X-linked (OMIM:301040)
- WDR26: Intellectual disability-seizures-abnormal gait-facial dysmorphism syndrome (ORPHA:513456, occasional); Skraban-Deardorff syndrome (OMIM:617616, 14/22)
- SI: Congenital sucrase-isomaltase deficiency (ORPHA:35122, frequent)
- THRA: congenital nongoitrous hypothyroidism 6 (OMIM:614450)
- SPOUT1: neurodevelopmental disorder with poor growth, seizures, and brain abnormalities (OMIM:621154, 1/1)
- POLRMT (RNA polymerase mitochondrial): combined oxidative phosphorylation deficiency 55 (OMIM:619743, 1/8)
- TMEM270 (transmembrane protein 270): Williams syndrome (ORPHA:904, frequent)
- TAF1: intellectual developmental disorder, X-linked, syndromic 33 (OMIM:300966, 6/9)
- ARID2: Coffin-Siris syndrome 6 (OMIM:617808)
- KCNH1: Temple-Baraitser syndrome (OMIM:611816, 2/5); Temple-Baraitser syndrome (ORPHA:420561, frequent)
- PAX8: hypothyroidism, congenital, nongoitrous, 2 (OMIM:218700); Thyroid hypoplasia (ORPHA:95720, very frequent); Athyreosis (ORPHA:95713, very frequent); 1 more
- LAMB3: Severe generalized junctional epidermolysis bullosa (ORPHA:79404, occasional)
- AFG2A: Microcephaly-intellectual disability-sensorineural hearing loss-epilepsy-abnormal muscle tone syndrome (ORPHA:457351, occasional)
- FGFR1: Lobar holoprosencephaly (ORPHA:93924, frequent); Semilobar holoprosencephaly (ORPHA:220386, frequent); Septo-optic dysplasia spectrum (ORPHA:3157, occasional)
- DNMT3A: Sporadic pheochromocytoma/secreting paraganglioma (ORPHA:276621, occasional)
- MRAP (melanocortin 2 receptor accessory protein): Familial glucocorticoid deficiency (ORPHA:361, frequent)
- MT-TQ: MELAS (ORPHA:550, occasional)
- HCRT: Narcolepsy type 1 (ORPHA:2073, frequent)
- MT-CO3: MELAS (ORPHA:550, occasional)
- EDN3: Hirschsprung disease (ORPHA:388, very frequent); Waardenburg-Shah syndrome (ORPHA:897, very frequent)
- NKX2-5 (NK2 homeobox 5): Athyreosis (ORPHA:95713, very frequent); Thyroid ectopia (ORPHA:95712, very frequent)
- JPH1: congenital myopathy 25 (OMIM:620964, 1/1)
- BIRC3: MALT lymphoma (ORPHA:52417, frequent)
- KCNK3 (potassium two pore domain channel subfamily K member 3): developmental delay with sleep apnea (OMIM:621402, 6/6)
- DACT1: Townes-Brocks syndrome (ORPHA:857, frequent)
- FOXH1: Midline interhemispheric variant of holoprosencephaly (ORPHA:93926, frequent); Lobar holoprosencephaly (ORPHA:93924, frequent); Alobar holoprosencephaly (ORPHA:93925, frequent); 1 more
- SIK3: spondyloepimetaphyseal dysplasia, Krakow type (OMIM:618162, 1/2)
- ASCC3: intellectual developmental disorder, autosomal recessive 81 (OMIM:620700, 2/9)
- PACS1: Schuurs-Hoeijmakers syndrome (OMIM:615009); Schuurs-Hoeijmakers syndrome (ORPHA:329224, frequent)
- AMOTL1: craniofaciocardiohepatic syndrome (OMIM:621192, 2/13)
- SLC6A8: creatine transporter deficiency (OMIM:300352); X-linked creatine transporter deficiency (ORPHA:52503, frequent)
- RHOBTB2: Alternating hemiplegia of childhood (ORPHA:2131, frequent)
- IYD: Familial thyroid dyshormonogenesis (ORPHA:95716, frequent)
- CASZ1: 1p36 deletion syndrome (ORPHA:1606, frequent)
- SKI: 1p36 deletion syndrome (ORPHA:1606, frequent)
- BRCA2: Familial colorectal cancer Type X (ORPHA:440437, very frequent)
- UFD1: 22q11.2 deletion syndrome (ORPHA:567, frequent)
- MUTYH: Familial colorectal cancer Type X (ORPHA:440437, very frequent)
- CTNS: Infantile nephropathic cystinosis (ORPHA:411629, very frequent)
- PCCA: propionic acidemia (OMIM:606054); Propionic acidemia (ORPHA:35, very frequent)
- TSPOAP1: Autosomal recessive dopa-responsive dystonia (ORPHA:101150, frequent)
- RFX7: intellectual developmental disorder, autosomal dominant 71, with behavioral abnormalities (OMIM:620330, 1/14)
- SRCAP: Floating-Harbor syndrome (ORPHA:2044, occasional)
- MT-TS2: MELAS (ORPHA:550, occasional)
- AHDC1: AHDC1-related intellectual disability - obstructive sleep apnea - mild dysmorphism syndrome (OMIM:615829, 1/1)
- FDFT1: squalene synthase deficiency (OMIM:618156, 3/3)
- DNM1 (dynamin 1): developmental and epileptic encephalopathy, 31B (OMIM:620352, 1/1)
- GABRD: 1p36 deletion syndrome (ORPHA:1606, frequent)
- SDHA: Hereditary pheochromocytoma-paraganglioma (ORPHA:29072, occasional); Gastrointestinal stromal tumor (ORPHA:44890, frequent)
- TSHB: Isolated thyroid-stimulating hormone deficiency (ORPHA:90674, frequent)
- POU1F1: Hypothyroidism due to deficient transcription factors involved in pituitary development or function (ORPHA:226307, frequent); Combined pituitary hormone deficiencies, genetic forms (ORPHA:95494, occasional)
- ERBB2: Hirschsprung disease (ORPHA:388, very frequent)
- SHH: Midline interhemispheric variant of holoprosencephaly (ORPHA:93926, frequent); Lobar holoprosencephaly (ORPHA:93924, frequent); Alobar holoprosencephaly (ORPHA:93925, frequent); 1 more
- VPS13C: Young-onset Parkinson disease (ORPHA:2828, occasional)
- SPEN: 1p36 deletion syndrome (ORPHA:1606, frequent); Radio-Tartaglia syndrome (OMIM:619312, 4/32)
- TBL1X: hypothyroidism, congenital, nongoitrous, 8 (OMIM:301033)
- SLC9A6: Christianson syndrome (ORPHA:85278, frequent)
- GGT1: gamma-glutamyl transpeptidase deficiency (OMIM:231950, 1/2)
- ELP1: Riley-Day syndrome (OMIM:223900)
- CPOX: hereditary coproporphyria (OMIM:121300)

Genes in whose patients this phenotype was looked for and not seen (1):
- PPFIA3 : PPFIA3-related neurodevelopmental disorder (OMIM:621122, 0/3)

Further genes annotated to more specific terms (112):
MYO1H, GIGYF2, RNU6ATAC, KMT5B, MADD, MED13, ZNF292, IPO8, UGP2, UFC1, MOGS, UBE2A, TAOK1, SPOP, DNAJC13, ELF4, EHMT1, H3-3B, RTN2, NGLY1, HS2ST1, TRIO, SOX17, MKRN3, VPS35,
COL5A2, SUPT16H, H4C5, HNRNPH2, COL5A1, HERC2, COL1A1, SNHG14, ABL1, MKRN3-AS1, USP9X, PPP2R1A, GATAD2B, TFE3, EIF4G1, MNX1, CCT3, H3-3A, MYH11, TMCO1, NSD2, SGSM3, SNORD116-1, ODC1, SEC61A1,
ARSB, SH2B1, FBXO28, TCEAL1, FAR1, EIF5A, PSMB8, GNB2, PPP2R5C, SNORD115-1, ADAT3, SETD1A, FEM1B, TM2D3, PWRN1, MARK2, AFF3, OTUD6B, H1-4, SLC25A36, LBX1, PPP1R21, ASH1L, CRNKL1, PWAR1,
NAA80, OPA1, PACSIN3, PRKG2, DHRSX, USP7, TRIM8, TRA2B, PPFIA3, BAIAP2, BICRA, RORA, DCPS, WASF1, B2M, PAK2, CTCF, KLHL20, CAMK2B, SPINK5, LMNB2, SLC38A3, SLC12A2, MSL3, PLCB4,
PHOX2B, SLC32A1, DOT1L, IGBP1, MARS2, NPAP1, GRIA1, UPF3B, PPP1CB, LRRC7, TANC2, FGF12
